TOP2A
Homo sapiens, miEAA, NPInter mature

microRNAs (75):
hsa-miR-101-3p, hsa-miR-1226-3p, hsa-miR-1253, hsa-miR-1270, hsa-miR-1283, hsa-miR-1297, hsa-miR-130a-3p, hsa-miR-130b-3p, hsa-miR-1324, hsa-miR-142-3p, hsa-miR-144-3p, hsa-miR-16-1-3p, hsa-miR-16-2-3p, hsa-miR-186-3p, hsa-miR-195-3p, hsa-miR-203a-3p, hsa-miR-21-3p, hsa-miR-219a-2-3p, hsa-miR-224-3p, hsa-miR-26a-2-3p, hsa-miR-26b-3p, hsa-miR-27a-3p, hsa-miR-3120-3p, hsa-miR-3121-3p, hsa-miR-3133,
hsa-miR-3143, hsa-miR-3148, hsa-miR-3161, hsa-miR-3163, hsa-miR-32-3p, hsa-miR-323a-3p, hsa-miR-325, hsa-miR-329-3p, hsa-miR-365a-3p, hsa-miR-373-3p, hsa-miR-376c-3p, hsa-miR-377-3p, hsa-miR-410-3p, hsa-miR-424-3p, hsa-miR-4282, hsa-miR-494-3p, hsa-miR-495-3p, hsa-miR-513c-5p, hsa-miR-514b-3p, hsa-miR-519d-3p, hsa-miR-520d-3p, hsa-miR-524-3p, hsa-miR-543, hsa-miR-545-3p, hsa-miR-548a-5p,
hsa-miR-548b-3p, hsa-miR-548c-3p, hsa-miR-548d-3p, hsa-miR-548h-5p, hsa-miR-548i, hsa-miR-548j-5p, hsa-miR-548k, hsa-miR-548l, hsa-miR-548n, hsa-miR-548w, hsa-miR-548x-3p, hsa-miR-559, hsa-miR-561-3p, hsa-miR-570-3p, hsa-miR-590-3p, hsa-miR-610, hsa-miR-616-3p, hsa-miR-620, hsa-miR-628-3p, hsa-miR-633, hsa-miR-635, hsa-miR-7-1-3p, hsa-miR-7-2-3p, hsa-miR-708-3p, hsa-miR-888-3p
